# ZAPA

Organism: Homo sapiens
Source: DGIdb

Targets (7):
- ALDH1A1 (aldehyde dehydrogenase 1 family member A1): DTC
- CYP2C9 (cytochrome P450 family 2 subfamily C member 9): DTC
- EHMT2 (euchromatic histone lysine methyltransferase 2): DTC
- HPGD (15-hydroxyprostaglandin dehydrogenase): DTC
- HSD17B10 (hydroxysteroid 17-beta dehydrogenase 10): DTC
- MAPT (microtubule associated protein tau): DTC
- VDR (vitamin D receptor): DTC
